Organism: Saccharomyces cerevisiae S288C
Source: Gene Ontology annotations
Aspect: biological process
Evidence codes: IDA direct assay; IMP mutant phenotype; IPI physical interaction

Genes annotated directly (10):
- CTK1 (cyclin-dependent serine/threonine protein kinase CTK1): involved in, IMP PMID:17545469
- CTK2 (Ctk2p): involved in, IPI with CTK1 PMID:17545469
- CTK3 (Ctk3p): involved in, IPI with CTK1 PMID:17545469
- GCD11 (translation initiation factor eIF2 subunit gamma): involved in, IMP PMID:9308967
- HPM1 (protein-histidine N-methyltransferase): involved in, IMP PMID:24865971
- RKM5 (S-adenosylmethionine-dependent methyltransferase): involved in, IMP PMID:26801560
- RMT2 (protein-arginine N5-methyltransferase): involved in, IDA PMID:26801560; IMP PMID:26801560
- RPS2 (40S ribosomal protein uS5 RPS2): involved in, IMP PMID:17545469; IMP PMID:3522920
- RPS9B (40S ribosomal protein uS4 RPS9B): involved in, IMP PMID:3522920; IMP PMID:6273576; IMP PMID:7031258; IMP PMID:7031259
- SFM1 (protein-arginine N-methyltransferase SFM1): involved in, IMP PMID:26801560

GO term: positive regulation of translational fidelity
Any process that increases the ability of the translational apparatus to interpret the genetic code.
Identifier: GO:0045903
Synonyms: up regulation of translational fidelity; up-regulation of translational fidelity; upregulation of translational fidelity
Parent terms: is a regulation of translational fidelity; is a positive regulation of translation
